autosomal recessive hyaline body myopathy
Rattus norvegicus, Alliance of Genome Resources disease annotations

A hyaline body myopathy that has material basis in compound heterozygous or homozygous mutation in MYH7 on 14q11.2.

Identifier: DOID:0111268
Synonyms: autosomal recessive myosin storage congenital myopathy 7B; autosomal recessive myosin storage myopathy; CMYO7B; CMYP7B; congenital myopathy 7B; MSMB
Parent terms: is a autosomal recessive disease; is a hyaline body myopathy
Evidence codes: IEA electronic annotation

Associated genes (1):
- Myh7 (myosin heavy chain 7): implicated via orthology, IEA based on MYH7 (Hsa)
